Organism: Homo sapiens
Source: DisGeNET, all sources
Class: Anatomical Abnormality

Score 0.1 to 0.3 (8):
- AKT1 (AKT serine/threonine kinase 1)
- PIK3CA (phosphatidylinositol-4,5-bisphosphate 3-kinase catalytic subunit alpha)
- PTEN (phosphatase and tensin homolog)
- SDHB (succinate dehydrogenase complex iron sulfur subunit B)
- SDHC (succinate dehydrogenase complex subunit C)
- SDHD (succinate dehydrogenase complex subunit D)
- SEC23B (SEC23 homolog B, COPII component)
- KLLN (killin, p53 regulated DNA replication inhibitor)

Disease: Abnormality of the penis
UMLS: C4025896
